Organism: Homo sapiens
Source: DisGeNET, all sources
Class: Finding

Score 0.1 to 0.3 (10):
ACAN CYP21A2 SKIC2 GDF5 IGF2BP3 MTMR11 ZNFX1 HHIP ZBTB38 HHIP-AS1

Disease: Infant length
UMLS: C0455806
